# hypoxia

Organism: Homo sapiens
Source: Harmonizome dataset Phosphosite Textmining Biological Term Annotations
Set type: biological term
Association: protein-biological term associations by occurrence of biological term in abstracts of publications describing phosphosite on protein
Measurement: association by text-mining

reduced oxygenation of body tissues resulting in the decreased pressure of this component of body gases; commonly due to hypoxemia (Mammalian Phenotype Ontology, MP_0005039)

Genes (74):
ACACA, AKT1, ARNT, ATM, ATP1A1, BAD, CA9, CASP9, CEBPB, CHEK1, CREB1, CRYAB, EIF2S1, EIF4E, EIF4EBP1, ELAVL1, EPAS1, G3BP1, GCM1, GJA1, GRIN1, GSK3A, GSK3B, H2AX, HIF1A,
HNRNPL, IGFBP1, IRS1, JUN, KCNMA1, LDHA, MAP2K4, MAPK1, MAPK12, MAPK14, MAPK3, MAPK8, MCM3, MDM4, MTOR, MYL12B, NFE2L2, NFKBIA, NME1, PDHA1, PDK1, PFKFB3, PMAIP1, PML, PPP1R12A,
PPP1R14A, PPP1R1B, PRKAA1, PRKAA2, PRKCQ, PRKCZ, PTEN, PTK2, RELA, RNF7, RPS6, RPS6KB1, SCN8A, SIAH2, SMAD3, SRC, STAT1, STAT3, TAL1, TFEB, TH, TP53, TRIM28, VCP
